# immunodeficiency 73a with defective neutrophil chemotaxis and leukocytosis

Organism: Xenopus tropicalis
Source: Alliance of Genome Resources disease annotations
Evidence codes: IEA electronic annotation

A combined immunodeficiency characterized by onset of recurrent infections in early infancy, leukocytosis, neutrophilia, decreased TCR excision circles, decreased neutrophil chemotaxis, and T-cell abnormalities that has material basis in heterozygous loss of function mutation in the RAC2 gene on chromosome 22q13.1.

Associated genes (1):
- rac2 (Rac family small GTPase 2): implicated via orthology, IEA based on RAC2 (Hsa)

Identifier: DOID:0112064
Synonyms: IMD73A; neutrophil immunodeficiency syndrome
Parent terms: is a autosomal dominant disease; is a combined immunodeficiency
